Organism: Mus musculus
Source: MSigDB 2026.2.Mm, Mammalian Phenotype Ontology

Members (7):
Fyn Ywhaz Kcnj6 Apc2 Pik3r4 Ctnna2 Lyst

Gene set: MP_ECTOPIC_HIPPOCAMPUS_PYRAMIDAL_CELLS
the hippocampus pyramidal cell body resides in places other than the pyramidal cell layer of the hippocampus
Exact source: MP:0010011
